# vesicle

Organism: Homo sapiens
Source: miEAA, miRPathDB GO Cellular component mature

microRNAs (46):
hsa-miR-16-5p, hsa-miR-331-3p, hsa-miR-423-3p, hsa-miR-127-5p, hsa-miR-15b-5p, hsa-miR-17-3p, hsa-miR-30a-5p, hsa-miR-324-5p, hsa-miR-9-5p, hsa-miR-760, hsa-miR-3663-3p, hsa-miR-155-5p, hsa-miR-484, hsa-miR-1296-5p, hsa-miR-3659, hsa-miR-935, hsa-miR-92a-3p, hsa-miR-148a-3p, hsa-miR-19a-3p, hsa-miR-7704, hsa-miR-124-3p, hsa-miR-378a-3p, hsa-miR-4697-3p, hsa-miR-133a-3p, hsa-miR-10a-5p,
hsa-miR-4468, hsa-miR-615-3p, hsa-miR-1249-3p, hsa-miR-493-3p, hsa-miR-4787-5p, hsa-miR-195-5p, hsa-miR-324-3p, hsa-miR-15a-5p, hsa-miR-423-5p, hsa-miR-34a-5p, hsa-miR-1-3p, hsa-miR-8053, hsa-miR-100-5p, hsa-miR-451a, hsa-miR-152-3p, hsa-miR-877-3p, hsa-miR-744-5p, hsa-miR-146a-5p, hsa-miR-7-2-3p, hsa-miR-214-3p, hsa-miR-19b-3p
